Set: UPK1A-AS1
Species: Homo sapiens
Database: Enrichr library lncHUB lncRNA Co-Expression
Set type: genes whose expression correlates most with the named gene across public RNA-seq samples
Resource: https://amp.pharm.mssm.edu/lnchub/

Genes (100):
- ABHD12 (abhydrolase domain containing 12, lysophospholipase)
- ACER2 (alkaline ceramidase 2)
- ACOX1 (acyl-CoA oxidase 1)
- ACOXL (acyl-CoA oxidase like)
- ACSM6 (acyl-CoA synthetase medium chain family member 6)
- ADIRF (adipogenesis regulatory factor)
- ARHGAP23 (Rho GTPase activating protein 23)
- ASCC2 (activating signal cointegrator 1 complex subunit 2)
- ATP1A4 (ATPase Na+/K+ transporting subunit alpha 4)
- BCAT2 (branched chain amino acid transaminase 2)
- BICDL2 (BICD family like cargo adaptor 2)
- BLCAP (BLCAP apoptosis inducing factor)
- BMP3 (bone morphogenetic protein 3)
- BTBD16 (BTB domain containing 16)
- CBY2 (chibby family member 2)
- CLDN4 (claudin 4)
- CNGA1 (cyclic nucleotide gated channel subunit alpha 1)
- CROT (carnitine O-octanoyltransferase)
- CYP4B1 (cytochrome P450 family 4 subfamily B member 1)
- CYP4F12 (cytochrome P450 family 4 subfamily F member 12)
- CYP4F22 (cytochrome P450 family 4 subfamily F member 22)
- DHRS2 (dehydrogenase/reductase 2)
- ELF3 (E74 like ETS transcription factor 3)
- ELOVL1 (ELOVL fatty acid elongase 1)
- ENTPD3 (ectonucleoside triphosphate diphosphohydrolase 3)
- EPN3 (epsin 3)
- EVPL (envoplakin)
- EVX1 (even-skipped homeobox 1)
- FOXQ1 (forkhead box Q1)
- GALNT1 (polypeptide N-acetylgalactosaminyltransferase 1)
- GCNT4 (glucosaminyl (N-acetyl) transferase 4)
- GDPD3 (glycerophosphodiester phosphodiesterase domain containing 3)
- GGT6 (gamma-glutamyltransferase 6)
- GNL3 (G protein nucleolar 3)
- GPX6 (glutathione peroxidase 6)
- GRHL3 (grainyhead like transcription factor 3)
- HPGD (15-hydroxyprostaglandin dehydrogenase)
- HS3ST6 (heparan sulfate-glucosamine 3-sulfotransferase 6)
- IDH1 (isocitrate dehydrogenase (NADP(+)) 1)
- IFT20 (intraflagellar transport 20)
- IGFL1 (IGF like family member 1)
- JRK (Jrk helix-turn-helix protein)
- KCNG1 (potassium voltage-gated channel modifier subfamily G member 1)
- KIFC2 (kinesin family member C2)
- KRT7 (keratin 7)
- KRTAP5-9 (keratin associated protein 5-9)
- MKRN2OS (MKRN2 opposite strand)
- MTUS2 (microtubule associated scaffold protein 2)
- NECTIN4 (nectin cell adhesion molecule 4)
- NIPAL1 (NIPA like domain containing 1)
- NTAN1 (N-terminal asparagine amidase)
- ODF4 (outer dense fiber of sperm tails 4)
- OR13A1 (olfactory receptor family 13 subfamily A member 1)
- OVOL1 (ovo like transcriptional repressor 1)
- PABPC3 (poly(A) binding protein cytoplasmic 3)
- PADI3 (peptidyl arginine deiminase 3)
- PAQR7 (progestin and adipoQ receptor family member 7)
- PHLDB3 (pleckstrin homology like domain family B member 3)
- PIM1 (Pim-1 proto-oncogene, serine/threonine kinase)
- PLA2G2F (phospholipase A2 group IIF)
- PLCD1 (phospholipase C delta 1)
- PLEKHN1 (pleckstrin homology domain containing N1)
- PM20D1 (peptidase M20 domain containing 1)
- POGK (pogo transposable element derived with KRAB domain)
- PPARG (peroxisome proliferator activated receptor gamma)
- PPFIBP2 (PPFIB scaffold protein 2)
- PPP1R37 (protein phosphatase 1 regulatory subunit 37)
- PSCA (prostate stem cell antigen)
- PTK6 (protein tyrosine kinase 6)
- RALBP1 (ralA binding protein 1)
- RNF223 (ring finger protein 223)
- S100P (S100 calcium binding protein P)
- SCNN1B (sodium channel epithelial 1 subunit beta)
- SGPL1 (sphingosine-1-phosphate lyase 1)
- SH3GLB2 (SH3 domain containing GRB2 like, endophilin B2)
- SHISA5 (shisa family member 5)
- SLC14A1 (solute carrier family 14 member 1 (Kidd blood group))
- SLC29A3 (solute carrier family 29 member 3)
- SNCG (synuclein gamma)
- SNX31 (sorting nexin 31)
- SPINK1 (serine peptidase inhibitor Kazal type 1)
- SPTSSB (serine palmitoyltransferase small subunit B)
- SRC (SRC proto-oncogene, non-receptor tyrosine kinase)
- SSH3 (slingshot protein phosphatase 3)
- TBX2 (T-box transcription factor 2)
- TMEM184A (transmembrane protein 184A)
- TMEM97 (transmembrane protein 97)
- TNFRSF21 (TNF receptor superfamily member 21)
- TOP2B (DNA topoisomerase II beta)
- TRAK1 (trafficking kinesin protein 1)
- TSPAN6 (tetraspanin 6)
- UPK1A (uroplakin 1A)
- UPK1B (uroplakin 1B)
- UPK2 (uroplakin 2)
- UPK3A (uroplakin 3A)
- VGLL1 (vestigial like family member 1)
- VSIG2 (V-set and immunoglobulin domain containing 2)
- ZNF440 (zinc finger protein 440)
- ZNF737 (zinc finger protein 737)
- ZNF823 (zinc finger protein 823)
